Organism: Candida parapsilosis CDC317
Source: Gene Ontology annotations
Aspect: biological process
Evidence codes: IEA electronic annotation

Genes annotated directly (3):
- CPAR2_405610 (DNA helicase): acts upstream of or within, IEA
- CPAR2_807480 (DNA topoisomerase 3): acts upstream of or within, IEA
- RAD18 (E3 ubiquitin-protein ligase): acts upstream of or within, IEA

Further genes annotated to more specific terms (3):
- POL30 (proliferating cell nuclear antigen)
- RAD32 (DNA-directed DNA polymerase eta)
- REV3 (Rev3p)

GO term: DNA damage tolerance
A process that promotes the bypass of single-stranded DNA lesions encountered by DNA polymerases during DNA replication, thereby preventing replication fork stalling and allowing completion of DNA replication without removing the damage.
Identifier: GO:0006301
Synonyms: postreplication DNA repair; postreplication repair
Parent terms: is a DNA metabolic process; is a DNA damage response; part of DNA replication
Child terms with annotated genes: translesion synthesis (3)
